Pathway: Ticlopidine Action Pathway
Species: Mus musculus
Database: SMPDB, Enrichment Map gene sets
Identifier: SMP0000261
Note: members projected from human orthologs

Genes (1):
- P2ry12 (purinergic receptor P2Y, G-protein coupled 12)
